Compound: Tricetin
Species: Homo sapiens
Database: DSigDB
Evidence: ChEMBL activity

Targets (6):
- ALOX15 (arachidonate 15-lipoxygenase): Potency 2511.9 nM
- ALOX15B (arachidonate 15-lipoxygenase type B): Potency 12589.3 nM
- CYP3A4 (cytochrome P450 family 3 subfamily A member 4): Potency 19952.6 nM
- GALK1 (galactokinase 1): Potency 42128.5 nM
- KDM4E (lysine demethylase 4E): Potency 10000.0 nM
- MAPT (microtubule associated protein tau): Potency 15848.9 nM; Potency 7943.3 nM
